# Ectromelia virus ERPV hydroxysteroid dehydrogenase

Organism: Homo sapiens
Source: Enrichr library Virus-Host PPI P-HIPSTer 2020
Set type: human proteins that interact, or are predicted to interact, with a virus or viral protein
Resource: http://phipster.org/

Genes (107):
- AP2A1 (adaptor related protein complex 2 subunit alpha 1)
- DHRS7C (dehydrogenase/reductase 7C)
- DECR1 (2,4-dienoyl-CoA reductase 1)
- DHRS4 (dehydrogenase/reductase 4)
- HSD17B7 (hydroxysteroid 17-beta dehydrogenase 7)
- RPL35 (ribosomal protein L35)
- HGS (hepatocyte growth factor-regulated tyrosine kinase substrate)
- EP300 (EP300 lysine acetyltransferase)
- UXS1 (UDP-glucuronate decarboxylase 1)
- UBD (ubiquitin like modifier D)
- SDR16C5 (short chain dehydrogenase/reductase family 16C member 5)
- HSD3B2 (hydroxy-delta-5-steroid dehydrogenase, 3 beta- and steroid delta-isomerase 2)
- RDH14 (retinol dehydrogenase 14)
- RDH11 (retinol dehydrogenase 11)
- NSDHL (NAD(P) dependent 3-beta-hydroxysteroid dehydrogenase NSDHL)
- PTK2 (protein tyrosine kinase 2)
- CUL4B (cullin 4B)
- DHRS13 (dehydrogenase/reductase 13)
- HSD17B2 (hydroxysteroid 17-beta dehydrogenase 2)
- ARHGEF4 (Rho guanine nucleotide exchange factor 4)
- SCCPDH (saccharopine dehydrogenase (putative))
- PECR (peroxisomal trans-2-enoyl-CoA reductase)
- HSD3B7 (hydroxy-delta-5-steroid dehydrogenase, 3 beta- and steroid delta-isomerase 7)
- HSD17B12 (hydroxysteroid 17-beta dehydrogenase 12)
- PFAS (phosphoribosylformylglycinamidine synthase)
- UBC (ubiquitin C)
- DHRSX (dehydrogenase/reductase X-linked)
- SDR9C7 (short chain dehydrogenase/reductase family 9C member 7)
- GALE (UDP-galactose-4-epimerase)
- BRCA1 (BRCA1 DNA repair associated)
- HSD17B13 (hydroxysteroid 17-beta dehydrogenase 13)
- ESR1 (estrogen receptor 1)
- ATM (ATM serine/threonine kinase)
- NDUFA9 (NADH:ubiquinone oxidoreductase subunit A9)
- STAT1 (signal transducer and activator of transcription 1)
- PAICS (phosphoribosylaminoimidazole carboxylase and phosphoribosylaminoimidazolesuccinocarboxamide synthase)
- HSDL2 (hydroxysteroid dehydrogenase like 2)
- LIG4 (DNA ligase 4)
- WWOX (WW domain containing oxidoreductase)
- MAT2B (methionine adenosyltransferase 2 non-catalytic beta subunit)
- HSD17B3 (hydroxysteroid 17-beta dehydrogenase 3)
- ELAVL1 (ELAV like RNA binding protein 1)
- BDH2 (3-hydroxybutyrate dehydrogenase 2)
- MACF1 (microtubule actin crosslinking factor 1)
- DHRS4L1 (dehydrogenase/reductase 4 like 1 (pseudogene))
- CBR3 (carbonyl reductase 3)
- DECR2 (2,4-dienoyl-CoA reductase 2)
- DHRS9 (dehydrogenase/reductase 9)
- VCP (valosin containing protein)
- HSD17B10 (hydroxysteroid 17-beta dehydrogenase 10)
- GMDS (GDP-mannose 4,6-dehydratase)
- DHRS3 (dehydrogenase/reductase 3)
- GFUS (GDP-L-fucose synthase)
- HSD17B6 (hydroxysteroid 17-beta dehydrogenase 6)
- PIK3R1 (phosphoinositide-3-kinase regulatory subunit 1)
- CUL5 (cullin 5)
- GRB2 (growth factor receptor bound protein 2)
- MAFG (MAF bZIP transcription factor G)
- SDR42E1 (short chain dehydrogenase/reductase family 42E, member 1)
- RDH12 (retinol dehydrogenase 12)
- CSE1L (chromosome segregation 1 like)
- FAR2 (fatty acyl-CoA reductase 2)
- SDR42E2 (short chain dehydrogenase/reductase family 42E, member 2)
- RDH10 (retinol dehydrogenase 10)
- TDH (L-threonine dehydrogenase (pseudogene))
- FAR1 (fatty acyl-CoA reductase 1)
- RAD23B (RAD23 nucleotide excision repair protein B)
- TGDS (TDP-glucose 4,6-dehydratase)
- KDSR (3-ketodihydrosphingosine reductase)
- YWHAE (tyrosine 3-monooxygenase/tryptophan 5-monooxygenase activation protein epsilon)
- HSD3B1 (hydroxy-delta-5-steroid dehydrogenase, 3 beta- and steroid delta-isomerase 1)
- CBR4 (carbonyl reductase 4)
- YWHAZ (tyrosine 3-monooxygenase/tryptophan 5-monooxygenase activation protein zeta)
- DHRS7B (dehydrogenase/reductase 7B)
- VDR (vitamin D receptor)
- FASN (fatty acid synthase)
- NMRAL1 (NmrA like redox sensor 1)
- RDH16 (retinol dehydrogenase 16)
- APP (amyloid beta precursor protein)
- SRC (SRC proto-oncogene, non-receptor tyrosine kinase)
- HSD11B1L (hydroxysteroid 11-beta dehydrogenase 1 like)
- SIRT1 (sirtuin 1)
- DHRS12 (dehydrogenase/reductase 12)
- AK7 (adenylate kinase 7)
- DHRS11 (dehydrogenase/reductase 11)
- RDH13 (retinol dehydrogenase 13)
- BDH1 (3-hydroxybutyrate dehydrogenase 1)
- STAT3 (signal transducer and activator of transcription 3)
- HPGD (15-hydroxyprostaglandin dehydrogenase)
- SDR39U1 (short chain dehydrogenase/reductase family 39U member 1)
- AHCY (adenosylhomocysteinase)
- STX12 (syntaxin 12)
- TCERG1 (transcription elongation regulator 1)
- DHRS1 (dehydrogenase/reductase 1)
- PSMD4 (proteasome 26S subunit ubiquitin receptor, non-ATPase 4)
- TPM4 (tropomyosin 4)
- RDH5 (retinol dehydrogenase 5)
- HDAC1 (histone deacetylase 1)
- HSD17B8 (hydroxysteroid 17-beta dehydrogenase 8)
- DHRS4L2 (dehydrogenase/reductase 4 like 2)
- TUBA1A (tubulin alpha 1a)
- YWHAQ (tyrosine 3-monooxygenase/tryptophan 5-monooxygenase activation protein theta)
- DHRS7 (dehydrogenase/reductase 7)
- CDK2 (cyclin dependent kinase 2)
- STX3 (syntaxin 3)
- RDH8 (retinol dehydrogenase 8)
- HSDL1 (hydroxysteroid dehydrogenase like 1)
